protein polyubiquitination (GO:0000209)
Caenorhabditis elegans, WormEnrichr library GO Biological Process AutoRIF

Set type: genes linked to the term through PubMed papers that mention both

Genes (13):
cul-4 daf-16 eel-1 egl-9 eor-1 eor-2 lig-4 mel-26 ned-8 rle-1 rnf-1 skp-1 skr-5
